Organism: Homo sapiens
Source: ScType database
Tissue: Lung

Expressed markers (22):
- C2 (complement C2)
- CALB2 (calbindin 2)
- CD44 (CD44 molecule (IN blood group))
- CDH1 (cadherin 1)
- DES (desmin)
- EFEMP1 (EGF-like fibulin extracellular matrix protein 1)
- EPCAM (epithelial cell adhesion molecule)
- GSTA3 (glutathione S-transferase alpha 3)
- KRT5 (keratin 5)
- KRT7 (keratin 7)
- KRT72 (keratin 72)
- LGALS7 (galectin 7)
- LRRN4 (leucine rich repeat neuronal 4)
- ME1 (malic enzyme 1)
- ME2 (malic enzyme 2)
- MSLN (mesothelin)
- MUC16 (mucin 16, cell surface associated)
- OSR1 (odd-skipped related transcription factor 1)
- RSPO1 (R-spondin 1)
- THBD (thrombomodulin)
- UPK3B (uroplakin 3B)
- WT1 (WT1 transcription factor)

Cell type: Mesothelial cells, Lung
